MXRA7 (Homo sapiens): relations recorded in curated interaction databases

MXRA7 interacts with ATP2A1 (BioGRID) [PMID 34079125]; B3GAT1 (BioGRID) [PMID 34079125]; BCAP31 (BioGRID) [PMID 34079125]; CANX (IntAct/BioGRID) [PMID 29568061]; CCDC47 (BioGRID) [PMID 35271311]; CFTR (IntAct) [PMID 36012204]; CKAP4 (BioGRID) [PMID 34079125]; CYB5A (BioGRID) [PMID 31536960]; CYB5B (BioGRID) [PMID 31536960]; DERL1 (BioGRID) [PMID 34079125]; DNAJC1 (BioGRID) [PMID 33957083]; DNAJC25 (BioGRID) [PMID 33957083]; ELAVL1 (BioGRID) [PMID 19322201]; ELOVL5 (BioGRID) [PMID 34079125]; EMD (BioGRID) [PMID 34079125]; ERGIC2 (BioGRID) [PMID 34079125]; FAM20C (IntAct) [PMID 22582013]; FKBP8 (BioGRID) [PMID 32877691]; GJD3 (BioGRID) [PMID 34079125]; GRIN3B (BioGRID) [PMID 33961781]; GUCY1B1 (IntAct/BioGRID) [PMID 28514442, 33961781]; GUCY2D (BioGRID) [PMID 33961781]; HSD17B11 (BioGRID) [PMID 34079125]; HSD3B7 (BioGRID) [PMID 34079125]; HSPA1A (BioGRID) [PMID 32687490].
MXRA7 interacts with HSPA1B (BioGRID) [PMID 32687490]; HSPA7 (BioGRID) [PMID 32687490]; HSPA8 (BioGRID) [PMID 32687490]; LINC00632 (BioGRID) [PMID 36527092]; LMAN1 (BioGRID) [PMID 34079125]; LMNB1 (BioGRID) [PMID 34079125]; LNPK (BioGRID) [PMID 34079125]; LRRC59 (BioGRID) [PMID 32788342, 34079125]; MAP2K1 (BioGRID) [PMID 35271311]; MAPT (IntAct) [PMID 35063084]; MAST1 (IntAct/BioGRID) [PMID 32707033]; MAST2 (IntAct/BioGRID) [PMID 23414517]; MOV10 (BioGRID) [PMID 22658674]; NUP155 (BioGRID) [PMID 34079125]; NXF1 (BioGRID) [PMID 22658674]; OTULINL (BioGRID) [PMID 31056421]; PANX1 (BioGRID) [PMID 34079125]; PCDHA12 (IntAct/BioGRID) [PMID 28514442]; PTPN1 (BioGRID) [PMID 32877691]; RAB11A (BioGRID) [PMID 34079125]; RAB35 (BioGRID) [PMID 34079125]; RAB3B (BioGRID) [PMID 34079125]; RAB4A (BioGRID) [PMID 34079125]; RAB5A (BioGRID) [PMID 34079125]; RAB7A (BioGRID) [PMID 34432599].
MXRA7 interacts with RAB9A (BioGRID) [PMID 34079125]; REEP5 (BioGRID) [PMID 34079125]; RHBDD1 (BioGRID) [PMID 31177093]; RHOG (BioGRID) [PMID 31871319]; RPN1 (BioGRID) [PMID 34079125]; RPN2 (BioGRID) [PMID 34079125, 36168628]; SEC61B (BioGRID) [PMID 32788342, 34079125]; SEC62 (BioGRID) [PMID 34079125]; SEC63 (BioGRID) [PMID 33957083]; SSR1 (BioGRID) [PMID 34079125]; ST7 (BioGRID) [PMID 29395067]; STAU1 (BioGRID) [PMID 36232890]; STIM1 (BioGRID) [PMID 34079125]; STX4 (BioGRID) [PMID 34079125]; STX7 (BioGRID) [PMID 34079125]; TMPO (BioGRID) [PMID 34079125]; TMPRSS11B (BioGRID) [PMID 34709727]; TMPRSS4 (BioGRID) [PMID 34709727]; TMT1A (BioGRID) [PMID 34079125]; TOP3B (BioGRID) [PMID 35748872].